Gene set: sheep
Species: Homo sapiens
Database: Harmonizome dataset GeneRIF Biological Term Annotations
Set type: biological term
Association: gene-biological term associations from literature-supported statements describing functions of genes
Measurement: association by literature curation

Genes (20):
- ACTC1 (actin alpha cardiac muscle 1)
- CR2 (complement C3d receptor 2)
- CYP2D6 (cytochrome P450 family 2 subfamily D member 6 (gene/pseudogene))
- DCX (doublecortin)
- EPHB2 (EPH receptor B2)
- ESR1 (estrogen receptor 1)
- FCGRT (Fc gamma receptor and transporter)
- GSTP1 (glutathione S-transferase pi 1)
- HLA-B (major histocompatibility complex, class I, B)
- HYAL2 (hyaluronidase 2)
- LEP (leptin)
- PLG (plasminogen)
- PON1 (paraoxonase 1)
- PON3 (paraoxonase 3)
- PROC (protein C, inactivator of coagulation factors Va and VIIIa)
- REN (renin)
- SHMT1 (serine hydroxymethyltransferase 1)
- SPRY2 (sprouty RTK signaling antagonist 2)
- TGFB1 (transforming growth factor beta 1)
- TTR (transthyretin)
